# organophosphate catabolic process

Organism: Schizosaccharomyces pombe
Source: Gene Ontology annotations
Aspect: biological process
Evidence codes: IMP mutant phenotype; ISS sequence or structural similarity

The chemical reactions and pathways resulting in the breakdown of organophosphates, any phosphate-containing organic compound.

Genes annotated directly (2):
- pho1 (extracellular acid phosphatase Pho1): involved in, IMP PMID:3005272
- SPOM_SPBC21H7.03C (multiple inositol polyphosphate phosphatase): involved in, ISS

Further genes annotated to more specific terms (46):
- aph1 (bis(5'-nucleosidyl)-tetraphosphatase)
- aps1 (diadenosine 5',5'''-p1,p6-hexaphosphate hydrolase Aps1)
- asp1 (inositol hexakisphosphate kinase/inositol pyrophosphate synthase)
- atg15 (autophagy-associated lipase Atg15)
- cgs2 (dual-specifity cAMP/cGMP phosphodiesterase Cgs2)
- dut1 (deoxyuridine 5'-triphosphate nucleotidohydrolase)
- eno101 (enolase)
- eno102 (enolase)
- fba1 (fructose-bisphosphate aldolase Fba1)
- gda1 (guanosine diphosphatase)
- gde1 (glycerophosphoryl diester phosphodiesterase Gde1)
- gpd1 (glycerol-3-phosphate dehydrogenase Gpd1)
- gpd2 (glycerol-3-phosphate dehydrogenase Gpd2)
- gpd3 (glyceraldehyde 3-phosphate dehydrogenase Gpd3)
- gpm1 (phosphoglycerate mutase Gpm1)
- ham1 (nucleoside triphosphatase Ham1)
- hdd1 (metal-dependent HD domain-containing phosphohydrolase)
- hxk1 (hexokinase 1)
- hxk2 (hexokinase 2)
- isn1 (IMP 5'-nucleotidase)
- nit1 (nitrilase superfamily protein)
- nte1 (lysophospholipase)
- pcd1 (coenzyme A diphosphatase)
- pfk1 (6-phosphofructokinase)
- pgc1 (glycerophosphoryl diester phosphodiesterase)
- pgi1 (glucose-6-phosphate isomerase)
- pgk1 (phosphoglycerate kinase Pgk1)
- plb1 (lysophospholipase 1)
- plb2 (phospholipase)
- plb3 (lysophospholipase Plb3)
- plb4 (phospholipase)
- plb5 (phospholipase Plb5)
- pld1 (phospholipase D Pld1)
- plg7 (1-alkyl-2-acetylglycerophosphocholine esterase)
- pyk1 (pyruvate kinase)
- SPOM_SPAC1039.02 (phosphoprotein phosphatase)
- SPOM_SPAC17G6.03 (phosphoprotein phosphatase)
- SPOM_SPAC24B11.05 (pyrimidine 5'-nucleotidase)
- SPOM_SPBC1348.10C (phospholipase)
- SPOM_SPBC1778.03C (NADH pyrophosphatase)
- SPOM_SPBPB2B2.06C (phosphoprotein phosphatase)
- SPOM_SPCC191.05C (nucleoside 2-deoxyribosyltransferase)
- tdh1 (glyceraldehyde-3-phosphate dehydrogenase Tdh1)
- tpi1 (triose-phosphate isomerase Tpi1)
- ynd1 (apyrase)
- ysa1 (subfamily NudF ADP-ribose diphosphatase Ysa1)

Identifier: GO:0046434
Synonyms: organophosphate breakdown; organophosphate catabolism; organophosphate degradation
Parent terms: is a catabolic process; is a organophosphate metabolic process
Child terms with annotated genes: phospholipid catabolic process (12); glycerol-3-phosphate catabolic process (2); deoxyribose phosphate catabolic process (2); inositol phosphate catabolic process (2); nucleoside phosphate catabolic process (31)
